Organism: Rattus norvegicus
Source: Rat Genome Database disease ontology annotations
Evidence codes: ISO sequence orthology

Genes annotated directly (2):
- Gja4 (gap junction protein, alpha 4): ISO from ClinVar PMID:33912852
- Tek (TEK receptor tyrosine kinase): ISO from OMIM; ISO from ClinVar PMID:10369874; ISO from CTD PMID:19079259

Disease: multiple cutaneous and mucosal venous malformations
A vein disease that is characterized by multiple bluish cutaneous or mucosal venous lesions that has material basis in heterozygous mutation in the TEK gene on chromosome 9p21.
Identifier: DOID:0050792
Synonyms: cutaneomucosal venous malformation; mucocutaneous venous malformations; VMCM; VMCM1
Parent terms: is a autosomal dominant disease; is a arteriovenous malformation; is a skin disease; is a vein disease
